# Mitochondrion

Organism: Homo sapiens
Source: Harmonizome dataset CM4AI U2OS Cell Map Protein Localization Assemblies
Set type: biological term
Association: protein-biological term associations from integrated AP-MS interactions and IF imaging
Measurement: association by data aggregation

A semiautonomous, self replicating organelle that occurs in varying numbers, shapes, and sizes in the cytoplasm of virtually all eukaryotic cells. It is notably the site of tissue respiration. (Gene Ontology, GO_0005739)

Genes (510):
AARS2, AASS, ABCB7, ABHD10, ACAA2, ACAD9, ACADM, ACADSB, ACO2, ACOT8, ACOT9, ADCY5, ADNP2, AFF1, AGK, AGPAT1, AIFM1, AKAP1, ALDH18A1, ALDH1L2, ALDH6A1, AMMECR1, ANAPC13, ANKRD13D, ANKRD46,
ANKRD52, APBB2, APOOL, ARMC1, ARMC10, ARMCX2, ATAD1, ATP5F1A, ATP5F1B, ATP5IF1, ATP5ME, ATP5MJ, ATP5PB, ATP5PD, ATP5PF, ATP5PO, ATP6V1C2, BAD, BCAT2, BCKDK, BCL2L11, BNIP3L, BRPF3, C1QBP, CA10,
CALCOCO2, CARD19, CASP3, CCDC51, CCM2, CCNI, CDK5RAP1, CEP85, CFAP410, CHCHD2, CHCHD3, CHCHD6, CIAPIN1, CIBAR1, CKS1B, CLPP, CLPX, CNKSR3, CNNM2, COA1, COA6, COA7, COQ3, COQ5, COQ8B,
CORIN, COX4I1, COX5B, COX6B1, COX6C, COX7A2L, CPNE3, CREBZF, CTU2, CYCS, DARS2, DCAF15, DCAF5, DCAF8, DCTD, DDAH2, DECR1, DGKD, DHFR, DHRS2, DHRS4, DHRS7, DHTKD1, DIABLO, DLGAP3,
DMAC2, DNA2, DNAJC11, DNLZ, DPY19L2, DTNB, DTYMK, DYNC2H1, DYRK4, EARS2, ECH1, ECHS1, EFEMP1, EGLN1, EIF2A, EIF4E2, EIF4EBP2, EMC8, ENY2, ETFA, ETFB, ETHE1, EXOC3, EXOG, FAHD1,
FAM120A, FAM234A, FASTKD2, FASTKD3, FASTKD4, FBXL12, FBXO21, FBXW5, FGFR1OP2, FHIP1B, FKBP9, FOCAD, FOXRED1, FRMD6, GADD45GIP1, GART, GATB, GCAT, GCDH, GDAP1, GFER, GFM2, GHITM, GLCE, GLG1,
GLRX5, GMFB, GNG12, GOLPH3L, GPD2, GPT2, GPX1, GRID1, GRK6, GRPEL1, GRPEL2, GSE1, GTPBP3, GTPBP6, GTPBP8, GUF1, HADH, HADHA, HADHB, HAUS3, HDHD5, HEATR1, HEATR6, HIBCH, HINT2,
HKDC1, HNRNPLL, HOOK2, HS2ST1, HSDL2, HSPD1, HTRA2, IARS2, ICAM3, IDH2, IDH3A, IDH3B, IDH3G, IMMT, INTS14, ITGB5, IVD, JARID2, KCNJ3, KCTD12, KIAA0232, KIAA0930, KLHL29, L2HGDH, LACTB,
LARS2, LDHD, LETM1, LETMD1, LIAS, LONP1, LRP2, LRPPRC, LRRC57, LYPD3, MAFF, MALSU1, MAVS, MBLAC2, MCCC1, MCCC2, MCL1, MCU, MED12, MFF, MFN1, MFN2, MGME1, MICU2, MIPEP,
MITD1, MIX23, MMAB, MOCOS, MRM1, MRM3, MRPL10, MRPL12, MRPL14, MRPL15, MRPL19, MRPL23, MRPL30, MRPL36, MRPL37, MRPL38, MRPL39, MRPL40, MRPL41, MRPL42, MRPL44, MRPL46, MRPL47, MRPL48, MRPL50,
MRPL51, MRPL52, MRPL53, MRPL54, MRPL57, MRPL58, MRPL9, MRPS10, MRPS11, MRPS14, MRPS15, MRPS18B, MRPS2, MRPS21, MRPS22, MRPS23, MRPS25, MRPS26, MRPS27, MRPS34, MRPS5, MRPS7, MRPS9, MT-ND4, MTCH2,
MTERF3, MTERF4, MTFR1, MTFR1L, MTG1, MTHFD1L, MTIF2, MTPAP, MTX1, MYCBP, MYH10, MYL3, MYO19, MYO1D, MYORG, NARS2, NAT14, NDN, NDUFA12, NDUFA13, NDUFA7, NDUFA8, NDUFA9, NDUFAB1, NDUFAF2,
NDUFAF4, NDUFB1, NDUFB11, NDUFB4, NDUFB5, NDUFB6, NDUFB8, NDUFB9, NDUFS1, NDUFS2, NDUFS4, NDUFS8, NDUFV1, NDUFV2, NDUFV3, NFKB1, NGRN, NIPSNAP2, NIT1, NLGN2, NLRX1, NME4, NME6, NNT, NOA1,
NR3C1, NRDE2, NRP1, NT5DC3, NUDT9, OAT, OCIAD1, OGDH, OXCT1, P4HA1, PAPSS2, PARL, PARP9, PARS2, PCDHAC2, PCDHB11, PCK2, PCYOX1L, PDCD1LG2, PDCD2L, PDF, PDHA1, PDHX, PDK2, PDPR,
PGBD2, PIK3CA, PITRM1, PIWIL4, PLD5, PLEKHJ1, PLEKHO1, PLGRKT, PMPCA, PMPCB, PNKD, PNMA6A, PNPT1, POLDIP2, POLG2, POLGARF, POLRMT, PPFIBP2, PPM1K, PRAF2, PRDX1, PRELID1, PRKAR2B, PRMT2IP, PROC,
PRORP, PSMB4, PSMG1, PSMG4, PTCD3, PTRH2, PUS1, PYCR2, PYROXD2, RAB12, RALGAPA1, RASSF8, RBFA, RCAN2, RHOT2, RICTOR, RMDN3, RMND1, RNF115, RNF138, RNF181, RPL7L1, RPS6KA6, RSAD1, RTKN,
S100A10, S1PR4, SAMM50, SARDH, SARS2, SCCPDH, SEL1L3, SELENOO, SFXN2, SFXN3, SFXN5, SIRT5, SLC22A5, SLC25A13, SLC25A24, SLC25A25, SLC25A26, SLC25A32, SLC25A51, SLC27A1, SLC2A10, SLC37A4, SLC38A9, SLIRP, SLITRK3,
SMIM20, SNX19, SOAT1, SPRYD4, SPSB3, SSBP1, STXBP2, SUCLA2, SUCLG1, TAC4, TAPBP, TBC1D15, TBC1D32, TCIRG1, TEX264, TFAM, TFB2M, THOC7, TIMCC, TIMM10, TIMM17A, TIMM29, TIMM50, TIMM9, TIMMDC1,
TM2D3, TMCO6, TMEM11, TMEM126B, TMEM132A, TMEM70, TMLHE, TNRC18, TOMM20, TOMM22, TOMM40, TOMM5, TRABD, TRAF6, TRAPPC4, TRIM3, TRMT10C, TRMT61A, TRMU, TSFM, TSLIG2, TSPAN15, TSPO, TTC19, TTC27,
TTLL1, TTLL4, TULP2, TXN2, TXNDC16, UBE2H, UBE3B, UBE3C, UGT8, UNC93B1, UQCC2, UQCRC1, UQCRC2, UQCRFS1, UQCRQ, USP54, VASN, VPS26C, VPS35L, WDR54, WDR59, WDR70, WSB1, XPNPEP3, YARS2,
ZCCHC24, ZKSCAN1, ZMAT2, ZNF223, ZNF428, ZNF467, ZNF48, ZNF550, ZNFX1, ZNHIT3
